# dibenzo-p-dioxin metabolic process

Organism: Homo sapiens
Source: Harmonizome dataset GO Biological Process Annotations 2015
Set type: biological process

The chemical reactions and pathways involving dibenzo-p-dioxin, a substance composed of two benzene rings linked by two ether bonds. Dibenzo-p-dioxins are generated as by-products in the manufacturing of herbicides, insecticides, fungicides, paper pulp bleaching, and in incineration, and can accumulate in milk and throughout the food chain, creating significant health concern. (Gene Ontology, GO_0018894)

Genes (6):
CYP11A1 SRD5A2 STAR CYP1A1 CYP1A2 CYP17A1

Link: http://amigo.geneontology.org/amigo/term/GO:0018894
